# 20421987-TableS2

Organism: Homo sapiens
Source: Harmonizome dataset GeneSigDB Published Gene Signatures
Set type: PubMedID
Association: gene-PubMedID associations by PubMedID of publication reporting gene signature
Measurement: association by data aggregation

Genes (144):
- EDNRB (endothelin receptor type B)
- FAM107A (family with sequence similarity 107 member A)
- AGER (advanced glycosylation end-product specific receptor)
- MAD2L1 (mitotic arrest deficient 2 like 1)
- F11 (coagulation factor XI)
- RAMP3 (receptor activity modifying protein 3)
- CLIC5 (CLIC family member 5)
- ABCA8 (ATP binding cassette subfamily A member 8)
- MCEMP1 (mast cell expressed membrane protein 1)
- SUSD2 (sushi domain containing 2)
- TACC1 (transforming acidic coiled-coil containing protein 1)
- SFTPC (surfactant protein C)
- RBMS3 (RNA binding motif single stranded interacting protein 3)
- MMRN2 (multimerin 2)
- PECAM1 (platelet and endothelial cell adhesion molecule 1)
- RASGRF1 (Ras protein specific guanine nucleotide releasing factor 1)
- ASPA (aspartoacylase)
- INMT (indolethylamine N-methyltransferase)
- ANLN (anillin, actin binding protein)
- ADH1B (alcohol dehydrogenase 1B (class I), beta polypeptide)
- DUOX1 (dual oxidase 1)
- SH2D3C (SH2 domain containing 3C)
- IGSF10 (immunoglobulin superfamily member 10)
- EPAS1 (endothelial PAS domain protein 1)
- LDB2 (LIM domain binding 2)
- NEK2 (NIMA related kinase 2)
- PALM2AKAP2 (PALM2 and AKAP2 fusion)
- PRSS23 (serine protease 23)
- GDF10 (growth differentiation factor 10)
- GRK5 (G protein-coupled receptor kinase 5)
- SLC6A4 (solute carrier family 6 member 4)
- SLC1A1 (solute carrier family 1 member 1)
- CYP4B1 (cytochrome P450 family 4 subfamily B member 1)
- CCNB1 (cyclin B1)
- SORBS1 (sorbin and SH3 domain containing 1)
- RECK (reversion inducing cysteine rich protein with kazal motifs)
- MYH10 (myosin heavy chain 10)
- MFAP4 (microfibril associated protein 4)
- EIF1 (eukaryotic translation initiation factor 1)
- TMEM100 (transmembrane protein 100)
- MYOCD (myocardin)
- TNS1 (tensin 1)
- MTARC2 (mitochondrial amidoxime reducing component 2)
- LINC00312 (long independently transcribed non-coding RNA 312)
- PPP1R14A (protein phosphatase 1 regulatory inhibitor subunit 14A)
- SORBS2 (sorbin and SH3 domain containing 2)
- CDC20 (cell division cycle 20)
- UBE2T (ubiquitin conjugating enzyme E2 T)
- SFTA1P (surfactant associated 1, lncRNA)
- TPX2 (TPX2 microtubule nucleation factor)
- STIMATE (STIM activating enhancer)
- ADRB1 (adrenoceptor beta 1)
- SHROOM4 (shroom family member 4)
- TGFBR3 (transforming growth factor beta receptor 3)
- CAV2 (caveolin 2)
- S1PR1 (sphingosine-1-phosphate receptor 1)
- ASPM (assembly factor for spindle microtubules)
- UBE2C (ubiquitin conjugating enzyme E2 C)
- HPGD (15-hydroxyprostaglandin dehydrogenase)
- ADAMTS8 (ADAM metallopeptidase with thrombospondin type 1 motif 8)
- CAVIN2 (caveolae associated protein 2)
- PDE5A (phosphodiesterase 5A)
- PLEKHH2 (pleckstrin homology, MyTH4 and FERM domain containing H2)
- COL13A1 (collagen type XIII alpha 1 chain)
- HEG1 (heart development protein with EGF like domains 1)
- FABP4 (fatty acid binding protein 4)
- ACADL (acyl-CoA dehydrogenase long chain)
- TEK (TEK receptor tyrosine kinase)
- PTPN21 (protein tyrosine phosphatase non-receptor type 21)
- KANK2 (KN motif and ankyrin repeat domains 2)
- VEGFD (vascular endothelial growth factor D)
- KIF2C (kinesin family member 2C)
- KANK3 (KN motif and ankyrin repeat domains 3)
- NUF2 (NUF2 component of NDC80 kinetochore complex)
- SCN4B (sodium voltage-gated channel beta subunit 4)
- VGLL3 (vestigial like family member 3)
- DLGAP5 (DLG associated protein 5)
- RHOJ (ras homolog family member J)
- ANGPTL1 (angiopoietin like 1)
- PTPRB (protein tyrosine phosphatase receptor type B)
- CLDN18 (claudin 18)
- ITIH5 (inter-alpha-trypsin inhibitor heavy chain 5)
- LMOD1 (leiomodin 1)
- AOC3 (amine oxidase copper containing 3)
- ADGRD1 (adhesion G protein-coupled receptor D1)
- FHL1 (four and a half LIM domains 1)
- ROBO4 (roundabout guidance receptor 4)
- ATP1A2 (ATPase Na+/K+ transporting subunit alpha 2)
- ARHGAP6 (Rho GTPase activating protein 6)
- CA4 (carbonic anhydrase 4)
- LRRC36 (leucine rich repeat containing 36)
- TCF21 (transcription factor 21)
- LYVE1 (lymphatic vessel endothelial hyaluronan receptor 1)
- PCLAF (PCNA clamp associated factor)
- PDZD2 (PDZ domain containing 2)
- BTNL9 (butyrophilin like 9)
- COL6A6 (collagen type VI alpha 6 chain)
- DOCK4 (dedicator of cytokinesis 4)
- PALMD (palmdelphin)
- FMO2 (flavin containing dimethylaniline monoxygenase 2)
- SCN7A (sodium voltage-gated channel alpha subunit 7)
- ENTREP1 (endosomal transmembrane epsin interactor 1)
- FCN3 (ficolin 3)
- SPTBN1 (spectrin beta, non-erythrocytic 1)
- TOP2A (DNA topoisomerase II alpha)
- PODXL (podocalyxin like)
- CELF2 (CUGBP Elav-like family member 2)
- C1QTNF7 (C1q and TNF related 7)
- FOXF1 (forkhead box F1)
- ITGA8 (integrin subunit alpha 8)
- ADIRF (adipogenesis regulatory factor)
- CDH5 (cadherin 5)
- GLDN (gliomedin)
- JAM2 (junctional adhesion molecule 2)
- TNNC1 (troponin C1, slow skeletal and cardiac type)
- CAV1 (caveolin 1)
- GPM6A (glycoprotein M6A)
- KCNK3 (potassium two pore domain channel subfamily K member 3)
- ABI3BP (ABI family member 3 binding protein)
- PLA2G1B (phospholipase A2 group IB)
- CCNB2 (cyclin B2)
- EMCN (endomucin)
- VIPR1 (vasoactive intestinal peptide receptor 1)
- ZNF385B (zinc finger protein 385B)
- SYNE1 (spectrin repeat containing nuclear envelope protein 1)
- FILIP1 (filamin A interacting protein 1)
- ADRB2 (adrenoceptor beta 2)
- MMP28 (matrix metallopeptidase 28)
- WWC2 (WW and C2 domain containing 2)
- VEPH1 (ventricular zone expressed PH domain containing 1)
- TNXA (tenascin XA (pseudogene))
- RGCC (regulator of cell cycle)
- FHL5 (four and a half LIM domains 5)
- ANKRD29 (ankyrin repeat domain 29)
- GKN2 (gastrokine 2)
- MAMDC2 (MAM domain containing 2)
- CD36 (CD36 molecule (CD36 blood group))
- DLC1 (DLC1 Rho GTPase activating protein)
- STX11 (syntaxin 11)
- GINS1 (GINS complex subunit 1)
- SCARA5 (scavenger receptor class A member 5)
- HSD17B6 (hydroxysteroid 17-beta dehydrogenase 6)
- ADARB1 (adenosine deaminase RNA specific B1)
- ALKAL2 (ALK and LTK ligand 2)

Study: PMID:20421987
Link: http://genesigdb.org/genesigdb/signaturedetail.jsp?signatureId=20421987-TableS2
